Transcription factor: ZEB1 (zinc finger E-box binding homeobox 1)
Organism: Homo sapiens
Source: TFLink, small- and large-scale evidence (part 1 of 4)

Targets (13929):
NEK4, CUX1, B3GLCT, CD2BP2, NEK6, WNT10A, C16orf86, PNPLA6, EIF3K, NEGR1, IRAK1, WWC3, DHRS7, WDR38, GPR19, ARHGEF16, N4BP3, SELENOO, SLF2, LAYN, TRIM71, ZNF446, EIF1AX, GLYR1, DENND2A,
HINT1, IL4R, RASGRF2, MLX, DUSP8, YTHDC2, CTSV, PLXND1, SLC5A6, RRAGA, SEC22B, PLCL2, CHMP5, NELFCD, GANC, TOP3B, MICU2, SDE2, TASP1, MTFR1, NAT9, MIS18A, CNOT1, RPS2, BATF3,
CENPO, PDE11A, PDRG1, ZNF442, ACBD6, ALPL, TECR, HSPBP1, PIGK, SRRD, HSD17B2, HSPA2, HM13, NRXN2, HNF4G, TUFM, EXOSC10, SH3BGR, ATP10D, RPS19BP1, STAB1, TNIK, ZNF600, MCMBP, TRBJ2-6,
CYB561D1, CTH, STXBP3, ZNF519, XPO6, METTL16, SYNE2, MAD2L1, PLEC, CDC42BPG, ATOX1, PRRT2, SMAD5, NUDT22, SLAIN1, NMB, COX7C, IL5RA, ZNF583, POLR2B, PSMD14, LMBR1L, AFDN, PRKCH, UBE2J2,
ETFRF1, CKAP5, BBIP1, TPMT, PSORS1C1, GLIS3, APPBP2, SWSAP1, COA1, SDHD, DUSP6, ZCWPW1, NDOR1, SAGE1, DOP1A, NREP, LURAP1L, MLYCD, ZNF790, P3H1, MISO1, FOXA3, FOSB, ZNF501, MPHOSPH6,
EIF3M, CD79B, TMPPE, PABPN1, XYLB, UGT8, H2BC21, DUS4L, SP7, C3orf80, UBE2Q2, BORCS7-ASMT, MOK, RPL19, PI4K2A, LDLR, BATF2, MDFI, LRRC34, ARMC8, DNAL4, ANKRD26, DLL3, ENPP5, FRG1,
TRA2A, PMVK, SRGAP1, ARL6IP6, COMMD5, DCUN1D2, GAREM1, SATB1, SEC22A, ZNF189, SPSB3, CYP51A1, STPG4, EIF4G3, ZFX, TLE6, TCEANC, ATP13A1, SUPV3L1, GPN3, SSRP1, ADGRV1, CNPY2, NACC2, LFNG,
ZSCAN31, TRIM37, PASD1, LONRF1, PGK1, PLAG1, TAX1BP3, RAP1GAP, NCKAP5L, EXD2, TRAJ45, ZNF334, UHRF2, TACC2, KLHDC4, SRRM3, FAM9B, DTWD1, FZD3, PANK1, KCNIP2, CAMKMT, ZCCHC7, CDK9, LSM4,
IL10RA, ATP1B3, HDAC5, CCT8, SLC25A48, COA5, PPP2R3C, ALKBH4, CIRBP, EIF1, TROAP, MON1A, CBLB, DDRGK1, FGFBP3, SLC36A1, PRKAR2B, PDCD6, RASSF7, TEC, EIF2B1, DUSP1, ABHD11, OXTR, NPAT,
IRF6, SNX29, LCK, CAMK4, VASP, TPCN1, GJC2, SPON2, ODF1, LYRM4, POLG2, TOMM20L, CTDP1, ZNF491, PGAM2, VTA1, ANOS1, CFAP74, CNKSR1, DRAM1, PECR, PGRMC1, STON2, GABRB3, TMEM94,
MED7, C1orf159, PCDHGB1, UNCX, ANKRD36, INTS15, NAPG, BMPER, NEK11, FTO, KIAA1958, AQP3, AKR1A1, BCAP31, TXNDC12, ELMOD1, PLEKHB1, CDC45, EMC7, TMC8, RASAL2, CCR1, PUS1, IQCH, SRD5A3,
RAB5B, TLE3, ZNF57, EPS15L1, MZF1, C20orf204, CPSF3, CSF2, POLR3D, UCK2, SMPD1, TRBV30, ZNF45, CYB5R1, FAM117A, CCM2, FDXR, TRIM65, TRIM47, ZFC3H1, ANO1, PPP3CC, SFRP4, EPM2AIP1, CCDC66,
RXRG, ST8SIA4, ZNF22, ATP13A4, SIDT1, MAN2A1, MECP2, RTP3, PDE7A, PIK3R2, LRRC14, SEC31A, C19orf53, PCDH8, SMIM5, ZFP62, THRAP3, TRIP13, SACM1L, SCAF11, PLOD3, NPRL2, EBF1, MED17, ZNF525,
WWC2, NMNAT3, FABP6, RPS12, SMIM30, ZMAT4, TZMP1, TPP1, LOC645967, KIF7, HAUS5, ALDH3A1, PNRC2, ZNF799, COMMD3-BMI1, TMED8, NUMA1, SFTA3, MAPK12, DDX6, CIMAP3, CPAP, EDNRB, C1QTNF6, PVRIG,
DDHD1, SPAG7, TRGV1, NAP1L1, FN3KRP, ILKAP, DENND1B, FGR, SEZ6L, GRB14, PRKG2, NDRG1, MYPOP, COA8, ADAMTS9, NRF1, GAL3ST2, NMRAL1, MYADM, SH3BGRL2, TXN, SYNPO2L, SEMA4C, TUBD1, FNIP1,
MAP3K7CL, SGSM3, RAP2C, TAF13, TRMT2B, SLPI, SLC4A7, NOS1AP, METTL6, ATG4C, PQBP1, MIS18BP1, CD274, NLRP7, FAM50A, OGG1, NEFM, TRADD, FAM199X, C8orf88, HMCES, RGL2, THAP3, PPOX, TFAP2C,
MAPK6, CTXN2, CDC50A, SCAND3, COTL1, ENTPD2, LSM11, SLC41A3, FANCI, ZNF423, SLC30A3, TEDC2, ADGRA3, TOPORS, ZNF146, RALGAPA2, ICAM5, TBC1D2, ADORA1, HEATR6, ITM2C, EMSY, IFITM1, LRP6, KCNQ5,
ENTPD7, ZNF26, LCOR, LAMTOR5, TRAJ42, WDR26, NEIL2, MTRNR2L5, DOCK4, PWP1, FCHO2, EFR3B, FBXW7, ZBTB21, MRPS2, FAM133B, JOSD1, ZNF398, ZNF8, FHIP2B, C6orf136, HNRNPD, RPUSD2, AMH, CPNE8,
PATZ1, ZNF667, BCAS4, OLFML2B, H6PD, SDC2, HSD17B7, PDLIM7, KISS1R, CGN, TUSC1, ZC3H7B, SDC1, TMEM169, MICU1, NIP7, ITPR3, AP4M1, KRTAP2-1, ING2, DNMT3B, ERICH2, XKR4, GAMT, SNX24,
ALDOC, TIMM8A, ME3, TMBIM4, CD3D, TRPC3, RTN1, ITGB5, ANKRD9, JPT2, MAP3K2, BAZ2B, RXRB, DDX47, ZNF444, INO80B-WBP1, SUGT1, PLEKHD1, BRSK1, ZDHHC16, IGHD3-9, ZNF563, INTS13, CSHL1, ZNF28,
BECN1, KIF1B, COL4A1, OSBPL2, NFATC2IP, LRATD2, TRMT112, PKD1L1, SERTAD3, DDA1, KLHL35, DCXR, ZFP2, TMEM201, SLC22A4, TELO2, CEBPA, GABBR1, RPS6KA3, TMEFF2, FAM163A, PLAA, CLEC2B, CBX6, IL1B,
MOV10L1, GULP1, TMED4, ABCC4, TMEM62, HES6, SETD1B, POMT2, BPIFB2, COMMD2, CAPRIN2, PHLDA2, HES5, PTK7, FMO5, GIGYF2, TNS4, CIB4, MORN1, DAD1, PRR12, RNF113A, ZNRD2, TNFRSF4, PRKRA,
CENPF, PELI1, P3H3, CC2D1B, CIAO2B, GNPNAT1, COQ6, ALG11, FEZF2, SLC12A7, PHC3, CCDC13, PPEF1, NLRP1, SGCB, EIF5B, CCL26, ALG13, CCDC88A, RBM4B, RCCD1, HTR4, ADRA1B, ANK1, PHF21A,
ZNF84, TM9SF1, USP14, TRPM7, PRXL2C, ZNF580, KDM4D, COPZ2, TERF2IP, ARL6IP4, PSMD10, ANXA13, HTR7, ELAPOR1, SRC, NPNT, HES4, KLK9, GOPC, PRDM1, MVK, SNAPC3, LHX9, NDUFS1, HKDC1,
ACOT7, HMSD, RSL24D1, IGLV3-21, CD27, PLGRKT, ACE2, NRL, KIF27, TUBB2A, PSPN, CLDN6, NSMCE1, UBE2F-SCLY, SH2D5, KCTD10, AQR, ZNF48, RPS23, CENPU, TNFRSF21, RNF214, GGN, BIRC7, ZMYND10,
RGS20, ZNF546, ZFAND1, CDK11B, RIN3, CCNB1IP1, USP24, TMEM248, IL12RB1, WIZ, KNL1, CILP, CNBP, MITF, CDC25A, SUCLA2, NHEJ1, EGR1, HACD2, TXN2, FZD7, GFRA3, AP5B1, IGHJ6, TEPSIN,
PPM1B, CXCL1, EBNA1BP2, CEP19, SAXO2, SLC38A8, TTC21A, EYS, SFN, FNBP1L, INTU, DHTKD1, PTPRS, SLC12A5, COL17A1, GTF3C3, CHD9, STRN3, NCS1, IFT172, RAB42, PIH1D2, CYCS, GSPT2, ASB1,
USP54, IRAK2, HMGN1, RIGI, REST, RGS14, KCTD13, AFMID, TNFRSF12A, NIBAN2, USP43, ASMTL, AKIP1, RAB18, MARVELD3, HDAC11, DCN, MBOAT1, TRMT5, TMEM95, CBLC, REPIN1, ZNF875, DDIT3, RAB21,
SMAD4, ANKAR, C1QTNF3, ZNFX1, ZSWIM3, HCLS1, FAM234A, RASL10A, EML3, SNX15, ADGRE3, OVOL1, IFT54, LUZP1, CNTNAP1, CEND1, ZHX2, HYPK, PRCC, CPNE5, ZNF672, PPP1R3B, ZC3H12C, GPR160, RNF182,
SLC12A9, CISD2, SMIM10L1, MST1R, HIP1R, GTF3C1, SLC6A9, POU4F1, RP2, REM2, DRG1, IARS2, TMEM65, WDR53, NMRK1, HMGXB3, LINC02898, EXOC6B, NR2C2, UBAP1, TECPR1, ANAPC10, TMEM126B, ATG16L2, HABP4,
NCAPG, CXCR3, ASPHD1, COQ8A, PLD2, FUNDC1, CFAP54, PNPLA2, SEPTIN11, CIDEC, CCDC91, CIAPIN1, PHOSPHO1, GHRH, SSR2, SLC39A5, OR5V1, FOXP1, HMGCLL1, EFL1, MTX1, ESCO1, MTCL1, CBLL1, ADGRF3,
LRRC8D, ZBTB35, SBK1, DCP1A, NIPAL4, ATL3, RRBP1, EIF4ENIF1, EIF5, NDUFA9, FANK1, BBS1, CERS1, DENR, ST13, C17orf100, RAB34, ANKHD1-EIF4EBP3, KCNC4, AAGAB, IAH1, EIF4EBP2, MAN2B1, CDC26, ACSL5,
TMEM50B, CNOT4, PCK2, STK4, CRIP3, COQ7, SART1, CAPS2, NDUFAF4, IL4I1, LY6E, CARNMT1, SNRPD1, PPM1G, SLC71A1, PAK3, NAP1L2, STAG1, DENND2C, BTN2A1, PIK3IP1, ALDH3B1, CRELD2, KLRG2, ATF6,
FLNB, PRTG, TRIT1, MSR1, DNMBP, HNRNPA2B1, S100A6, RBM8A, NOAZFP, ZSCAN12, RECQL5, SELENOI, DCUN1D5, ANKRD49, LSM7, CEP43, SLC28A3, TBC1D23, PLEKHM2, LYL1, MUSK, KLHL40, EPG5, MAF, CCL22,
WDR59, CNPPD1, CTSS, FARP1, PPP1R13B, ZNF292, ZNF132, CFB, NOD1, HSH2D, INA, ARL14EP, GPR107, PHB1, SLC9A8, MYO1D, KDM5C, SLC2A13, SETD1A, NXF1, COMMD8, DEPDC7, LIAS, CLGN, GGCT,
TARBP1, DDX25, CNEP1R1, GLMP, DHFR, PGCKA1, LAMA4, OR52B2, POLR3C, CNN3, ASB2, INPP5F, SYTL3, STAT5A, ADAM11, MINDY1, FOXK2, FBXL7, GPATCH2, ANKRD18A, PARPBP, RPS3A, ZNF32, RAB10, SNRPA1,
PHAX, NDUFB7, TRRAP, KCNN1, SLC10A7, EPDR1, CAMK2A, ARHGAP10, S100PBP, F11, PRMT3, HRNR, APMAP, SLC2A11, CLIC1, OSBP2, STOX2, SPG21, KCNQ4, SMAD1, PIP4K2B, PSCA, LAMA5, WDR27, S100A5,
CMTR1, RREB1, ID2, PACSIN2, TMEM42, EHHADH, HLA-DOB, TMEM186, SPOPL, SP1, USP53, WRN, ZNF160, C5orf63, NPHP3, NCF2, CPLANE1, UBA52, GCNT2, RAB27A, TIPIN, TCTN1, ARHGEF18, ALDH3A2, CRISPLD2,
C2orf69, NUP58, H2AX, SLU7, ARHGEF4, SYT13, SF3B5, PCSK7, ATN1, SFTA2, SSTR5, CD40, TIMCC, KHDRBS3, L1CAM, RPL17, CLDN8, SYCP2L, DMTF1, RTCB, FKBP11, EPN1, CCDC68, NDUFS4, TBC1D24,
G6PC3, ACSS3, COL21A1, TRMT10B, WIF1, DNAJC4, ETV1, LUC7L3, SMU1, SH3D19, GLT8D2, PRKCI, CLDN4, CCDC77, SDR39U1, PHKG1, CPSF1, PRELID1, FAAH2, RGS16, PRAP1, LRRIQ1, ERO1A, TRIM9, THOC5,
WDR17, MIR1915HG, PPT2, RIMBP2, PADI1, CTNNAL1, ZNF837, H2BC12, RESF1, IGFN1, CSTF2, KRT82, ARID3B, CPT2, HDGFL3, RAI1, SNRPC, PSEN1, RSBN1L, CHP1, NDUFAF2, EMID1, NELL2, POLR3B, SLFN12,
FABP1, GKAP1, MYO1B, BLOC1S6, TMEM230, IL17RB, PPM1H, ATXN1L, TMOD3, PLEKHG1, SPG11, DAXX, PLXDC2, DCPS, CDKL3, LIN7A, POLR2C, PDE4B, AICDA, FRRS1, KSR2, THBS2, DHX16, ANAPC7, TAF2,
HDAC1, SF3A2, IFT70B, BICDL1, FNDC7, KLK10, FCRLA, BOD1, ATOSA, SMG9, ELMOD3, LAMA3, RIC3, PFN2, BBX, KIAA0513, PDCD1, KCTD3, PTGS1, ZNF853, MOGS, FSTL1, CCNO, BCL9, KEAP1,
SPATA33, SRPX, MAP2K1, ADGRF4, VPS37D, SLC7A5, MED1, NCBP3, HAPLN2, CLNS1A, SELENOW, CC2D1A, TLCD1, PM20D2, TOMM34, ZNF85, TAF8, RHOBTB1, SYT11, ENO1, WDR5B, YIPF2, GTF3C5, MECR, IL40,
FAAP100, GJA3, MYG1, PITPNM1, TENT5D, RFX3, MARK4, HDAC4, MEX3A, GOLT1B, IGHMBP2, JADE2, RAD18, EP400, SIKE1, TTLL3, GPR17, LMO3, RBM33, GATB, ATP11A, PLAT, ZNF66, ESRP1, EN2,
ZNF345, KLC2, PSMC4, EP300, KLF3, PSMB1, MNDA, PXK, CTPS1, CDCA7L, RPL17-C18orf32, BRCA2, IRF8, SMS, ELAC1, ASAP2, COL14A1, SLC25A26, PI4KA, NDUFB9, NINL, CCDC71L, FAM221A, LPAR2, MLEC,
PRICKLE4, PLIN3, C17orf113, RSPH3, PAIP1, DDX5, CDH22, BTF3, DCTN4, H2AC7, CSRP1, TSLIG3B, MLLT10, TMEM14C, ASH1L, TSG101, PSMD3, SPOCK2, FKBP15, SETD3, TRNP1, ZNRF3, GFM1, TLR5, GPRC5A,
EFHB, CAPZA1, ZBTB6, NFKBIL1, PHF24, PGM1, ALAS1, HID1, SSH2, TAP2, MUC4, MORC2, PAQR4, ZRSR2, TENT5B, EVPL, KCNC3, ERVV-2, NXPH3, PRDM6, PDZK1IP1, OBSL1, RIMS2, TXNRD1, SIRT1,
ZNF184, KDM6A, GPX8, STEAP1B, ST6GAL1, TMLHE, TRIM14, TNFRSF1B, TMEM14A, SETD6, CASP2, CNP, FIP1L1, RANBP9, ADCY3, GMNN, PTK2B, VPS41, IZUMO4, CRYAB, AUP1, ZNF248, ABAT, RPN2, ALKBH8,
PLXNA3, RAB40B, FYN, SLC12A6, TIPE1, KIAA0319, MCUB, CHCHD3, TSLIG3A, SCFD1, RXYLT1, TTC19, USP51, TCEANC2, H4C1, BMP6, XRN2, FBXL12, PAK4, SHLD1, SHTN1, IGHJ5, GALR2, UFL1, FKRP,
PURB, SNRPD3, PPIL1, PIP4K2A, SLC52A3, ZBTB4, HTT, UROS, RRN3, SLIRP, TWF2, EAPP, MAFB, CDCA7, C11orf68, RPL41, CTC1, NOL12, PIGP, NEDD9, XRCC5, IARS1, RBP4, B3GNT4, CALU,
SEPTIN6, RASSF2, EFHC1, RPL35A, HCFC1, BUB1, MAP7D1, CFAP161, PSME1, CYB5D1, DNAAF6, ZNF19, SLC30A5, SRSF5, DNAH3, PIK3C2B, MAN2C1, CEP162, USP32, KLHL5, TEX10, BRWD1, PGAP2, CHCHD4, C1D,
MIF4GD, HYKK, NDST1, OMA1, POLA1, NDUFV2, ZNG1E, SEM1, CDKN2D, GCNT7, ACSS1, PALB2, TCFL5, SCARB2, SAXO1, PROCA1, MAGOH, DDI2, NME6, NANOS3, RNF141, RNGTT, KMT2E, ERI1, CAMP,
HSF1, SERPINI1, ARHGAP30, FRAT2, MAPK14, PHOSPHO2, ZNF598, MIOS, MCM6, WIPI1, EDIL3, MRPL44, BBS7, BARHL1, DNAI7, RHPN1, PRDM8, SOCS2, METTL23, CDIN1, DMRTA1, TEKTIP1, ANKUB1, MNMIP1, CKAP2L,
ITIH2, INO80E, KIF1C, MINK1, NDUFAF1, TSEN2, ZNF792, P4HTM, TMEM134, LYAR, OR10A4, RAET1G, SMIM1, DZIP1, METTL25B, CLMP, SCYL2, LRP2BP, FRMD8, PCDHA6, NPPC, TAPBP, ACVR2A, KLRC4-KLRK1, OBI1,
TNFRSF19, EXOSC6, LIPT1, ZNF79, HLF, FKBP14, PTPN23, ZNF268, INSIG2, DNAAF10, SAV1, TOMM40, MTO1, TBCEL, C1orf21, VPS26A, PEF1, FLRT2, ROPN1L, PTGES3L, OLFML2A, BDP1, MED26, C6orf132, HOMEZ,
ITK, VPS72, DYNLL2, TCF7L2, ZNF597, TBC1D9B, HMGB2, EPN2, AGPS, FGF19, COG2, PLAC8L1, CBX1, UPK1B, CYP2S1, AK5, AARS1, STRAP, PRKRIP1, TOR1AIP2, DHX57, ABHD16A, LRRC24, CISH, TFPI2,
YAP1, FLYWCH1, FUBP3, NKD1, TM2D1, MARCKS, EPOP, COPS4, NFX1, KIF22, EIF4H, MESD, TOP2A, BORCS7, MROH8, CEBPG, LRCH4, AKT2, CCNQ, METRN, FAM229B, TRAK2, PDXK, GNG2, CCDC169,
UCHL3, UBE4A, IGSF9B, IDH1, HSP90B1, GABARAP, DTD2, TMEM250, MGLL, PLEKHG5, CLDN5, DPP4, BKGD, ZNF182, OTUB2, TAF1, MARVELD1, REL, HOXA10, SPHK1, C6orf120, TPR, METTL5, CCDC117, ABCC12,
RNF10, DNAJB6, RAD51AP2, ZNF490, GET3, HDGF, LSM5, PTGR1, ANXA1, UPK2, BARD1, EHF, S100A16, BMAL2, KIF20B, LRRIQ3, PRMT7, CASP3, WDR89, SAMD4B, GBF1, PDIA4, MCPH1, SH3BP1, WHRN,
LPAR1, EBP, FOLR3, ETS1, MYL12B, ZNF90, PRKCSH, STMP1, PTTG1IP, MXRA7, MRPS11, BAG5, PRXL2A, SIPA1L3, ATR, MRPL39, GOLGA1, ZNF701, ZKSCAN7, TSTD1, H2AC20, TMOD2, NOP56, G0S2, ZNF142,
CAP1, RABGAP1L, TMEM200A, METTL1, SUFU, UMAD1, C3AR1, DBNL, STARD3, PIEZO2, GOLM2, ARHGAP40, CTDSPL2, CAPS, DNER, MYO10, MTCH1, C2orf76, DIO1, WDR18, MIB1, SSBP3, C1orf35, FBXW5, PTGER4,
ENDOD1, IQCK, TMC7, GPR153, WNT3A, TLK2, CDC42EP2, SMG6, CEP97, POLG, KIF3C, COL26A1, FHIP2A, JUN, ASAP3, MORC4, UBE2L3, ARHGEF39, ZCCHC4, TCF7, PODXL2, ATP12A, VTI1A, RAPGEF4, SLC20A2,
GEM, LMNTD2, ARFGEF2, IDNK, ANKRD1, C21orf58, REEP3, TAFA1, CEACAM5, B4GAT1, NIPSNAP3A, ENTR1, PHKB, B4GALNT3, KIF12, SUSD2, ATP6V1G2, CALCOCO2, MPHOSPH10, SUPT20H, CCNE2, SNRPE, DAG1, OGDH, PXT1,
GNS, OTULINL, RWDD2A, CELF1, EXOSC3, DDHD2, WDSUB1, SEMA6C, RAB28, ABHD5, SYTL1, ZNF707, F2RL1, YBX2, GATM, CKB, ALDH3B2, HOXB9, VTN, AARS2, OOEP, BOLA3, TMEM100, SYNPO2, PLPP1,
DNMT3A, RPRML, CFAP99, ANKRD16, ACTR5, DPF3, AEBP2, COQ5, CPNE1, RAB7A, ZNF169, EXOC3L4, RNF125, MLH3, TRPM5, AHI1, SLC25A11, CHMP4C, VSIR, CFAP206, LRFN3, ZC3HAV1L, ANKRD46, VEZT, MAN1A1,
SIMC1, ARSA, KLK8, SNAI2, RBBP5, PHF1, ZNF625-ZNF20, SLC39A6, ESPNL, BARX1, IPO7, SLC25A38, PATJ, MRO, STAR, ABRACL, TLE4, CCN2, EIF2A, U2SURP, FKBP1B, NAF1, ZNF114, NSUN4, MOB3C,
ARL13B, WASHC2C, SLK, NUP85, HACL2, PTRH1, HDHD3, COX14, WNT7B, TMCC2, PIM3, TFIP11, RHEX, UEVLD, FANCA, THAP4, RNFT1, ZBTB22, RPP25, STIL, TYW1, IKZF4, SLC9A2, TFR2, TAB2,
MARF1, TNS2, ISCU, NRGN, ZNF329, SCNN1D, MIDEAS, KLLN, CLPTM1L, TMEM260, TXNDC16, RGP1, CEP135, THBS4, USP19, SCIN, HOMER2, SYNJ2, SUB1, B3GNT7, NYAP1, PPFIA3, FKBP1A, SETDB2, CADM4,
ITGB1BP1, THAP12, SEPTIN10, CLDND1, CNGB1, ZBTB41, GORASP2, DLL1, LDLRAD4, CPT1C, INPP5E, CASD1, AGAP2, MRPL1, HAUS4, GDPD3, RBM6, FERMT2, C5orf24, IPO4, RELB, NUDT18, GUCY1A1, BAZ2A, RAB33A,
ANKRD18B, CYTIP, CCL15, ADAMTS18, H2BC11, SWI5, PROX1, NUP153, GRXCR2, PIK3R3, AGO3, RABAC1, TRPT1, LGALS3BP, FCGRT, SRA1, EEF1AKMT3, PSMB2, CDC42EP4, RSAD1, HERC4, ABCA2, STAT4, SHFL, DDX49,
GPD2, GLRX3, WDR3, FERMT3, R3HCC1L, MIER1, PRSS16, CKLF, RCC1, TPRG1L, SUPT16H, TRIM69, SMC4, EIF3J, PITPNA, PSMD7, NFIL3, TPK1, ITGA11, DDX59, LRRC61, ESRRG, VWDE, SNRPF, GLB1,
XRN1, SLC30A2, NID1, DEK, C19orf47, GALNT4, ANKRD40, C2orf92, TRIM40, TTLL1, STK38, CCDC138, RPL38, SPRTN, SRXN1, COX19, TRABD2A, GRPEL1, ZNF276, PACRGL, SPINK2, CD82, RBCK1, MDM4, CDK18,
ARMCX1, CEP112, HSD17B4, TRAJ23, CHMP1B, RGMA, CWC22, CHRM1, FKBP4, JRKL, STX1A, YIPF4, ABCE1, BRI3BP, CASZ1, ACOT12, MZT2B, ANLN, POLR1E, CEP164, ASRGL1, KRI1, MRPL13, RUNX1T1, ATP8A2,
TMEM243, PAK1IP1, CDC37, C11orf24, BCL7C, LRRC37A3, STAU2, TSLIG2, TAS1R2, SLC35F6, HAND2, MASTL, NR1I3, CXCL12, MTRES1, POLR3GL, PRKCG, GTF2H4, C14orf132, DROSHA, PROKR1, POLDIP2, DNAI1, EIF5A, PFAS,
SPINDOC, FAM47E, HBEGF, KDM1A, ISG15, PFN1, GART, BTBD3, NDUFAF7, RBBP8NL, HSP90AA1, NHSL3, CYP27B1, DGKQ, SLC25A21, GLIPR1L1, AGPAT2, SLC43A1, RPS10-NUDT3, CETN1, TNFAIP8, ACOT1, MFSD2A, USP42, ANKRD2,
PLXNC1, SPATA31G1, TMEM209, RPA3, MRPL32, RHBDF2, STRADB, ZNF710, CD44, LRRC41, NFIB, SELENOT, UBE2L5, RPL7L1, BAHCC1, ACP7, SLC23A1, CCDC82, CACNB4, C11orf98, LOXL3, MYO5C, MT-CO1, CCDC186, SIN3B,
S100A11, HIGD2A, TOMM20, SLC38A7, ARGLU1, PYGO2, TPH2, HS3ST1, TIGD6, PAK6, PNPT1, PRPF18, SLC11A2, INSM2, RPLP2, GFPT2, DYNC1H1, IQSEC2, ZNF517, NUDCD2, MCC, PAX5, SLC25A5, BEND3, DELE1,
SFXN5, GMPPA, SMUG1, TCF7L1, CFAP418, POLR3G, NEU1, PPP4C, E2F2, COMMD7, ADARB1, CYTH4, WNT5A, CD151, NDFIP2, BRME1, RAB37, EXD3, RPS6KC1, ATF7-NPFF, TEP1, TRBJ2-2P, HNRNPL, ACTR6, AP2A2,
UBXN1, TNNT1, ACTR3, CILP2, SUN2, RAMP1, ZBTB7C, RHBG, KMT2A, DOK3, IL17C, C8orf48, ZNF605, ITGB7, SPHK2, POLR2F, DHX58, STOX1, ZDHHC5, JUND, ADAM23, PJVK, COX17, FA2H, CACNA1E,
PLBD1, EIF1AD, MBTPS1, SACK1D, CCDC163, TMEM242, AHSA1, GINS3, P2RX4, TLE2, BCORL1, IQGAP3, SEPTIN1, C8orf82, PGAP6, CLK4, IL6, MT1F, CLUL1, ZC3H8, LMF1, TAF10, RAB4B, JOSD2, RPGRIP1L,
PPA2, AAMDC, TMEM63B, LOXL1, REEP5, DCAKD, PDXP, GTPBP6, ZNF254, YIPF5, GPBP1, ACTR1B, ZMYND8, CCAR1, CD109, PPP1R12A, LRRN1, ZNF615, TTYH2, GIPR, CCNI, DICER1, HCFC1R1, MDN1, UTP20,
SPTBN4, IBTK, MCM7, BEX4, ZIM3, FPGS, ZBTB18, UBTD1, SLC30A6, VOPP1, UBE2Q1, ZFP36L1, NPY1R, TXNL1, ZNF681, ZNF202, ARRDC4, EEF1AKMT4-ECE2, NUF2, MAK, RELA, CCDC174, DBF4B, TANC2, ZNF304,
TSPOAP1, PNPLA3, NCKIPSD, MRPL40, ADGRF2P, PTPN12, PEDS1-UBE2V1, ARHGEF17, VPS4B, COG6, DMXL2, RAB3C, HBQ1, GPC2, ACAD9, UBLCP1, TNFRSF10C, CCR7, RPP21, PRKD3, ZSWIM9, SNX4, LPO, GCN1, GPR3,
EMB, PDX1, EXTL2, TOMM40L, SNX5, BTBD10, LGI2, FNDC8, ABCF3, FAF2, TYROBP, RNF122, SLC24A1, BRD2, PRPF40A, IL6R, CFAP300, ZNF101, ADAP1, TTC4, CCDC43, XRCC4, ADAM9, NAV1, FASTKD2,
H1-2, SIRAL2, COX6B2, ZNF888, ACBD5, DNAJC25-GNG10, ELF4, HLA-DMB, CREG1, TMSB10, DYNLT1, AMMECR1, ATPAF2, INTS8, DISP3, DTX1, GARNL3, ATP6V0D1, IL11RA, CPSF4, TULP2, ZNF555, AFTPH, RPS14, GATA6,
RNF138, ARMH1, TLN2, PFDN6, SLC25A45, ARSJ, CHRAC1, UROC1, IGHD3-3, RBM48, DACH1, PIGA, RNF114, RAP1A, ECE1, ZNF200, WDR76, TADA3, HGH1, LITAF, ZSCAN10, TMED10, ZFAND6, SPRED1, TLR1,
MZT2A, GALNT3, MRI1, ELAC2, LYPLA2, ZFP91-CNTF, TTC1, SOS2, PRKX, G3BP1, NSDHL, FAS, MS4A1, DKK2, LRRK1, BCR, LAMTOR2, DCUN1D3, ADCK2, CCAR2, FSD1L, ICA1L, TLN1, MCRS1, KIFAP3,
ADM, WDR13, TMEM40, WHAMM, TRIM38, JHY, ABCB8, DNAH8, SPNS3, KDM2B, VEPH1, LHPP, LPCAT3, C15orf62, ARL13A, CCZ1B, FHAD1, UCKL1, INO80, PRSS35, ACADM, SEC24C, PARP6, GADD45GIP1, DDX31,
CEP68, KLHL7, TP73, MAST1, NPEPL1, RUNDC3B, MEAF6, OSBPL3, CFAP91, PPP1CA, IFI27L1, AMDHD1, SATB2, PDZD7, TRBJ2-7, NPPB, SPA17, SDCBP, CFAP97, NIPA2, XPO4, D2HGDH, SKAP2, ZNF441, PHACTR2,
AUNIP, CDO1, SEC62, AGER, NFE2L1, SV2B, FBXO5, SKI, PARN, STRA6, FAM131A, ARHGAP26, ZNF76, ANKFY1, NDRG3, EPHB1, CDC7, PPP1R3G, GPR137, C9orf72, IST1, STRADA, MPP3, PALS1, NPAS2,
BMS1, MATCAP1, PEX11B, ARCN1, MMS19, FOXS1, GMPS, ZNF784, ALKBH6, IFI6, RNF145, ACTBL2, CATSPERG, SLC37A3, BACH1, UBL5, ADRA1A, TRNAU1AP, PABPN1L, ZNF653, LDLRAD3, PRRT3, CCDC167, PMAIP1, SLC38A6,
AMPD2, MED9, RHOD, ANKRD13C, L3MBTL4, ECT2L, ALG9, GLG1, SMG8, ZNF487, VWA1, APOO, FSTL4, IFI35, DSN1, ZNF589, KAT6A, CPNE3, ZNF69, MKRN2, DFFB, PNN, SLC25A3, UPF2, SVIP,
RPA1, SYT17, KLHDC2, CENPS, FPGT, RPL7, ACTL10, FAM182B, ZNF622, THAP11, PARP2, PSMD1, RRAS, SSH3, GREB1, PIWIL2, SNX17, CFAP119, SIX2, CCL17, WASL, SLC19A1, SRSF9, PRP4K, SPO11,
STK25, ZCCHC2, CLCN7, KLF5, BOP1, LTAP1, STK26, PYGL, ABITRAM, FASTKD1, TTC39A, CCDC157, KDM5B, MAP2K7, ZNF808, DLGAP1, HDAC2, ELOVL2, DTD1, ATAD2, STX1B, PPP1R13L, DENND2D, MCTS1, UTP4,
LRRC40, PLEKHO2, ZNF267, RABIF, FAM177B, SPTSSB, NEU2, DHX8, EMC4, FAHD2B, MORN3, DDX56, RNF135, FBXO31, KCNS1, ZNF516, SUMF1, CFI, ARFIP2, PRSS51, ARPIN, BRWD3, ARHGEF40, SLC25A33, SIK2,
DCAF4, SOX15, FBXO36, L2HGDH, MYBL2, MYLIP, FBXO22, RELN, ZNF789, ZIK1, TSPAN14, CMTM4, PDIA5, FBXO21, VEGFA, EPPK1, PEX12, FAIM, SFMBT2, MT-ND1, STAT3, KCNJ2, PRMT5, PPP4R1, USP25,
ZNF207, TPO, OSTF1, TULP1, XPO7, CRY2, BUD23, CCL25, IGLV3-25, PIERCE2, PSMC2, AXDND1, GPALPP1, NIPAL2, DLX2, GPR155, ZACN, IRF1, KLF14, ALG10B, SH3BGRL3, LGI4, ART4, ZNF821, EXPH5,
SLC8A3, L3HYPDH, TNXB, TMEM115, PDCD2, PEAR1, YIPF3, IFIH1, CDH26, RNF150, TNPO3, NKAPD1, MBD6, RFXANK, MTHFD1, DOK1, TRPA1, RNASEH2C, KLC1, TGIF2-RAB5IF, TNFSF12, ACOX3, ARHGDIG, HECTD4, DBNDD2,
ZNF138, MAGIX, COL11A1, DYRK1B, PHETA2, BTN3A2, ATP5MC3, HTR5A, TTC13, H2AZ1, PDF, KPNA4, EPHB4, ENTPD4, PTCD3, ASAH2, ZNF219, ARL8A, LYRM2, CENPT, YAE1, LEFTY2, F2, MIB2, YY1,
SAMD14, C1orf54, BCAT1, OGA, TTLL12, MRPS5, LZTS2, RPRD1B, DLAT, RPS27, CENATAC, PPM1M, MINPP1, SUN3, TOMM22, NTRK2, CAPN11, EPB41L4A, HYOU1, MIEF1, TAGLN, CNNM2, SHPRH, INAFM2, ZNF91,
ENDOG, WDTC1, USP3, QDPR, SLC6A15, ATP6V1A, H3C1, CCDC175, ARL5B, ZNF222, PPP6R2, ARMC5, TRIM11, COG1, TEN1, ATP6V1B2, KLHL18, STK36, ZNF775, HAP1, DPH2, CHMP2A, ZBTB49, SH3GL2, RAB23,
CA8, MCTP1, LUZP2, METTL9, LRMDA, CDHR3, GATA3, EXOG, DPCD, ICAM1, CBL, DPY19L4, POFUT3, ZBED11, LARP4B, TGFB2, TP53I13, ZNF211, AKT1S1, ETNK2, PIK3CD, NEURL4, NLN, C1orf53, BBS9,
FLII, MSI2, GRTP1, TEX19, HDAC10, TNFAIP3, SELENBP1, DPYD, KAT7, SRBD1, ADNP, SNURF, GPHRA, SPATA6, TNF, TMSB15A, ESM1, COL7A1, MGAT5, STKLD1, ZNF263, ZNF321P, LAMA1, CBFA2T3, TPX2,
CEP44, MKS1, AKT3, BCL7B, SPC25, COX5B, ARHGAP45, LEKR1, LRCH3, MRPS9, WDR83, SLC46A1, CCR3, LRAT, C1QL1, RBBP4, NET1, NR0B2, MAPK8IP1, ZNF521, SUSD1, DNAH17, PRPH, NPHP1, SLC8A2,
TIA1, NTNG1, KIF17, GNL1, NDUFC2, PTPA, PRPSAP2, NAPRT, INTS14, PRG2, GLS2, SBK2, TUBA4B, TRAJ47, POC1A, AP3M2, MCF2L2, NLE1, ADAMTS16, PPP2R5A, ULK4, CBX2, BLOC1S1, ARAF, CD244,
PTGFRN, GGA3, ZNF251, RFNG, SRP14, ALG1, PARP15, DAGLA, HOOK1, PLEKHG7, GLIS1, MPP7, LCMT2, HEATR5A, ZC2HC1A, FXYD2, BMP8B, CYREN, PRDX3, BRK1, MFSD6L, CFAP96, COMMD4, SAT1, UVRAG,
SYDE1, GRIFIN, TP53INP2, ING4, WNT9A, ZDHHC20, CPPED1, TREX2, TMEM267, M6PR, EZR, MNS1, SMAD2, SMURF1, ARPC5, ZNF81, ZNF624, NAT10, SAP30L, SPTAN1, TPD52L2, NAT16, CSKMT, AXIN2, RNF222,
ACTN1, CFAP263, SEPTIN5, DNAJB5, CEP170B, MAP1LC3A, FASTKD3, GALE, TUT7, ZNF23, FBXO39, ZNF561, KDM4B, CA3, MMP16, OBSCN-AS1, CPT1A, RLN2, ERCC6L2, TSHR, ACLY, CFAP36, MARCHF8, TBC1D17, C7orf25,
FOXC1, APCDD1L, PKD1, COBLL1, POLD3, RBM20, EIF4E2, ERICH6, NETO2, PPP2R2A, MIMS1, CRADD, RAB11FIP3, MRPS28, H2AC4, CST5, SERBP1, LDB3, FNDC3A, SEL1L2, TOGARAM2, AGGF1, BBC3, ALOX12, AKAP14,
ATP6V0E1, BRCA1, CEBPZOS, MARCHF4, SEMA4G, CKAP2, ZNF592, FGFR1OP2, TTC9C, ZNF529, DISC1, CYB561A3, RGS3, FBXO6, LINS1, ATXN3, PXDC1, HILPDA, MPG, WDR77, MPHOSPH8, BUD13, DGCR6L, EZH2, SLC25A35,
ADAMTSL5, KLHL30, CNOT6L, ATAD3B, OR2B3, DCPH1, NUDT4, NDUFB8, MRPL3, UQCC6, RAB25, TRMT11, PXN, APELA, HFM1, DALRD3, MDS2, CWC15, DARS1, TRIM61, STK35, GFI1, TEX9, TYW3, RASSF3,
C20orf96, TMEM120B, NUMB, KIF5A, CALHM1, SLC38A5, URB1, TOB1, WBP4, BTK, CHEK1, DNAJC27, TPM1, SRPRB, DMC1, ARHGAP42, GMPR, NFIA, CZIB, GABRG1, TBC1D10C, TMED3, PKD2, GHRHR, CRELD1,
TBR1, FAM169A, GPBP1L1, GPR82, ZSCAN32, MAPK8, SPANXB1, ABLIM1, SEPTIN9, ZNF410, C1GALT1, HHIP, ZNF224, DNAJC10, TMEM150B, IRS1, SS18L2, GLI4, CARS1, CENPBD1P, HSCB, XRCC3, CLTCL1, CCDC88B, C8orf58,
HMGA2, GTF2A1, RCOR3, PHF2, GINS2, ADNP2, NDUFS5, FOXQ1, ZUP1, KCTD20, CENPP, POGK, ICAM4, LTBP3, AHNAK2, NRDE2, ARHGAP22, HPS5, SHBG, AUH, FMNL1, GPRIN3, SLC25A40, UQCRC2, MPV17L2,
REEP1, RAB22A, CLEC2D, TRIAP1, DNAJB9, CES2, MRPS18A, ZNF16, DIP2B, INMT-MINDY4, ENTPD8, TMEM82, NRARP, HLA-F, GNAI3, CLDN16, ALKBH5, GAPDH, RABL2B, TXNL4A, USP6NL, PIAS3, SPACA5, DNAJC24, CREBL2,
TMEM245, LIM2, ERICH5, ZDHHC4, DGKD, SOCS3, UBR5, COPS3, TRIM26, EYA1, TANGO6, FBXO45, SCRN3, ZNF671, PFDN2, CYP20A1, TBCCD1, MAP3K5, AHSG, COMMD6, CASP7, LRRK2, GLOD5, ATPAF1, PLEKHO1,
HELB, ZKSCAN3, SIGLEC9, VAPA, CLDN3, DBN1, RRP15, SEC61G, GPR68, SPEG, ARPC4-TTLL3, CPED1, SERPINB2, INTS7, ATP6V1F, GATA2, PRKAR1A, NUCKS1, ABCA4, HSPA4, SETD4, LDLRAP1, MAVS, RALY, HMG20A,
MICB, RAD51AP1, SAP18, STAP2, SURF4, PLXNA2, MOAP1, CHIC2, UBAP2, MACC1, REXO5, RBM45, TRERF1, GPM6A, MNX1, ALKBH2, DGKB, SUMO2, KIAA1586, LMAN2L, BTBD1, PPP3R1, USP35, CA5B, TMBIM6,
ZNF641, ARMCX4, MANBAL, PITX2, COPB2, S100A14, SDCBP2, TMEM86A, DRD3, UGP2, CHURC1-FNTB, AMPD3, ZSWIM5, PARVB, USP48, BAD, LATS1, RTL10, ESS2, CRY1, GBP1, IQCE, ZNF383, ARPC1B, YWHAZ,
RTKN, NR1H2, CCDC63, ZNF382, KLHDC1, C10orf67, TMEM176B, UAP1, MED20, SARS2, IFNL1, AMOT, CFAP97D1, TRIQK, CDC42, VRK2, HOXA3, DHX38, AKIRIN2, SLC17A3, IMPA2, BACE1, PXDN, TNFRSF10B, UIMC1,
IFT38, MMP17, VCF2, FAM177A1, OR5AU1, MYO1F, ILDR1, MT-ATP8, MCOLN1, PTPN1, ARPC3, RBM26, TAB1, USP1, LRRC20, C2CD3, NCBP2L, WDPCP, SMYD3, REEP6, TRPV3, PKNOX1, NEK5, UXT, ELOVL6,
KHDC3L, TRAIP, C19orf12, LYSET, PRR3, PIGS, ARMC1, KIAA0232, RAD23B, BBS10, TECPR2, PLAUR, KIF5B, PTAFR, SYT9, HES2, PRICKLE1, MYCBP2, FHL3, NSUN3, TFPT, C3orf86P, ZBTB38, SPP1, RASGRP4,
PPP1R3F, COL4A3, DAP3, SFSWAP, GATC, TUBA1A, PPP2CB, ODAD1, PSTK, MYO15B, CMTM7, TBC1D20, MCEE, TMEM263, CFAP92, TEX50, CGA, SNW1, COPS7B, DDX23, SPDEF, BLNK, TMEM145, ENOX1, KIF9,
GTPBP4, ALDH9A1, TTC8, SGO1, HSPD1, FIBP, ASCC2, COQ2, TGS1, ZNF687, MRPL51, ING5, CUEDC2, THAP1, RPLP1, ASF1B, CRHR1, MDH1B, SETD5, MELK, CCNG1, NEDD8-MDP1, UBXN10, FEZ1, MORN5,
EIF2AK2, BCL2L14, ALG8, TIMMDC1, ZNF426, PIK3R5, SLC35B2, PTX3, PET100, POLR2M, NPM3, NAGA, MBNL3, FUBP1, CASP9, FBXL14, TMEM143, CUTC, H1-5, KIFBP, EIPR1, SLC1A4, CCNA2, PIK3AP1, CATSPERE,
KAT5, ZFP3, HNF1A, ARIH2, RABGGTA, RADIL, SLC2A9, RSPRY1, PCSK2, RBP1, NUDT2, MTMR2, ERFE, TRAF1, ZNF155, CD37, SACK1F, SCPEP1, MATCAP2, TP53TG5, SYNC, RUNDC1, MBD3, TRMT61B, PLXNB2,
POU6F2, CPEB2, TSPAN12, ENTPD1, H1-1, BIN2, OR2B11, FLRT3, NEDD4, MRPS21, LMTK2, TM2D2, RAB15, RWDD4, SLC38A1, PARK7, PUDP, RTN4, KANSL1, ZBP1, NAA10, SAAL1, ZBTB14, NECTIN4, SIGLEC10,
ITGA5, KDM5A, GM2A, LTO1, DPP9, APOBEC3B, GABRA3, HEATR3, RPF2, GOLT1A, FAM178B, HDGFL2, TRMT1, EIF4A3, EBI3, MMP24OS, SLIRP-OT1, IGLV3-10, RANBP17, TGDS, SLC25A4, ZNF92, CBLN2, NUTM1, ACOX2,
SLC37A1, ARHGEF3, SCYGR10, ZNF554, NECTIN2, CCDC102B, ZBTB40, RPS6KB2, MRPS30, ZC2HC1C, BSDC1, ESPN, FBXO46, ANAPC16, RRP7A, BDNF, ZNF860, WDR75, PCGF5, BMAL1, SLC33A1, NEBL, CDC40, MPC1, MAML1,
ARAP3, CARD11, BCKDHB, PLA2G4D, ERLIN2, MTA1, LSM1, PRR18, SPIRE2, CAPN8, S1PR1, SNAPC5, C19orf73, PCSK6, SPARC, LRP1B, DPYSL5, ELOB, ARRB2, TMEM114, PPRC1, RNF39, SPAG9, NOL8, PUF60,
DIP2A, SP3, TUBGCP5, ODC1, PRDM16, KRT17, C3orf52, C19orf25, TMEM150A, ZKSCAN1, BLTP2, CCDC107, GALT, VWCE, CCDC59, MIA3, DCAF16, RPL36A, TBPL1, UFM1, PLEKHN1, MRPL46, CYB5B, EEF2, AAK1,
FOXH1, PTTG1, DGKA, CARD19, IRF2, PPP1R2, VCL, SESN3, SPDL1, B4GALT7, QRICH2, CD52, VPS37A, PEAK1, CHN2, ARFGEF1, F2RL3, PPCDC, RIN2, PPP6R3, PIK3C2A, POF1B, MAT1A, HACD1, ROBO1,
SLC43A3, TPGS2, MYL6B, ST3GAL3, LMO4, PRKACB, RSPO4, TMEM87B, LRRC56, ZNF697, CNN1, GSTM4, SEPTIN2, PGBD2, DCK, CABLES1, RC3H2, TNFRSF11B, TULP3, DNAAF4, CRIPAK, TRAF4, PRKAR1B, H2BC4, SLCO5A1,
GPBAR1, ANKRD20A3P, SDF4, SAFB, LYNX1, BAG6, CNTROB, CACNA1A, SGO2, APIP, ANTXR2, BPGM, MAST3, SLC39A10, ZNF497, ACAT1, POLR2I, ERVMER34-1, SNAPC4, CFAP44, TTLL6, ALG5, FBXL6, TNN, OPTN,
LMBR1, RAB19, TRIM68, PINK1, FUNDC2, ACP6, FAM20C, ZEB1, PRM1, EEF1G, PIGW, MRPL4, ZFAND2B, LDHB, CD69, KHDRBS1, AGRP, C1QL4, VSTM2A, ZNF488, PHGDH, NCAPH2, ASL, ZBTB12, TMEM171,
ENO3, SEC23B, RTCA, NKX2-3, ZMIZ1, DMTN, GRIP1, CTSO, RPL28, GFPT1, WDR55, ESYT1, B3GNT2, ATP8B1, USP2, EFCAB8, DARS2, ZNF461, CDKN1A, RNF4, TXNDC17, ZFTRAF1, CNGA4, HAL, LRRC58,
NOP10, CCDC28A-AS1, RABEP2, CRNKL1, CGB7, ADAMTS19, APOLD1, CCHCR1, HGD, TMEM45A, CYFIP2, ZNF630, PSD, NHERF1, FTCD, SAXO5, TRAJ6, INTS6L, COMT, H2AC6, ACP2, CPOX, GNAT1, RAD51D, REPS1,
FBXO11, PRTFDC1, JMJD6, ATG2B, MMUT, IL17B, PSMC6, TUBA1C, SRSF8, POLRMT, SF3B1, HJURP, TUBGCP2, ANXA9, UBE2C, CACNB3, ZNF25, MFSD6, MYLK3, SMAGP, SMCO4, NDUFA12, APC, STIM2, DPAGT1
